Compound: Kinome_1337
Species: Homo sapiens
Database: DSigDB
Evidence: kinase inhibitor profiling, Roche panel

Targets (1):
- PRKG1 (protein kinase cGMP-dependent 1): Ki 5.01187 nM
